regulation of response to reactive oxygen species
Macaca mulatta, Gene Ontology annotations

Any process that modulates the frequency, rate or extent of response to reactive oxygen species.

Identifier: GO:1901031
Synonyms: regulation of response to active oxygen species; regulation of response to AOS; regulation of response to reactive oxidative species; regulation of response to reactive oxygen intermediate; regulation of response to ROI; regulation of response to ROS
Parent terms: is a regulation of response to oxidative stress
Regulates: regulates response to reactive oxygen species
Child terms with annotated genes: regulation of removal of superoxide radicals (5)
Aspect: biological process
Evidence codes: IEA electronic annotation

Genes annotated directly (3):
- SESN1 (sestrin 1): involved in, IEA
- SESN2 (sestrin 2): involved in, IEA
- SESN3 (sestrin 3): involved in, IEA

Further genes annotated to more specific terms (5):
NFE2L2, ATOX1, CD36, ATP7A, GCH1
